Organism: Homo sapiens
Source: Enrichr library ARCHS4 Kinases Coexp
Set type: genes whose expression correlates most with the named gene across public RNA-seq samples
Resource: http://amp.pharm.mssm.edu/archs4

Genes (299):
DENR, UBA5, MSH2, VBP1, RNGTT, ZNF146, ETF1, HNRNPU, PPP2R5E, SLC38A2, ALDH18A1, NUCKS1, ARMC1, RUMY4, MORF4L2, SSR3, ACSL3, CLIC4, CCNG1, CGGBP1, GDI2, TMPO, USP10, TRIM23, MSH6,
RANBP2, FUBP3, SYNCRIP, LRPPRC, KIF11, XRCC5, SRSF10, URB2, TPX2, HNRNPK, RBMX, ZNF845, DESI2, HSPA8, FLVCR1, OPA1, MZT1, TMEM237, UBP1, ADGRL2, IPO5, EXO1, GALNT7, TNPO1, DHX9,
STK26, CANX, TNKS2, G3BP2, AC068491.3, DARS2, YES1, NRAS, CCT2, YWHAZ, AHCTF1, ITGB1, BUB1, UBE2D3, USP1, G3BP1, VCP, STT3B, RLF, XRCC6, MYH10, PKDREJ, HNRNPC, GTF2I, ATAD1,
TCEA1, TCP1, ZBTB33, OSBPL8, ANAPC4, DDB1, CCDC117, ATXN10, PTAR1, GLMN, DEPDC1, CROCCP2, TMED2, HEATR1, IGF2BP1, DHX15, KNTC1, DEK, DCTN4, VPS37A, IARS2, PPP2CA, UBA2, SLC16A1, DLAT,
POLR2M, BTBD10P1, NCAPG, ALG6, NEMP1, HNRNPDL, PTGES3, CCT3, ORC1, GALNT1, RUMY2, DYRK1A, OLA1, LRRC59, ERI1, RAB1A, HACD3, XPOT, PDIA6, TUBB, TOMM70, CAPRIN1, GART, USO1, UBQLN1,
MAP4K3, YME1L1, ZNF207, SMC4, SEC24A, MAD2L1, EYA4, SMARCC1, CCT6A, PRKCI, NUP133, GRSF1, SAE1, SLC38A1, HNRNPA2B1, FNBP1L, COL12A1, MCMBP, NUP205, TPT1P1, AC027612.4, CDK1, SERBP1, NXT2, C6orf120,
SACS, LMNB1, ANAPC1, CLTC, KIF2C, GIMAP3P, ARL5A, XPO1, KIF5B, H3C6, SEPTIN2, HMGN1, ARMCX2, PRKDC, SMARCA5, KIF20A, DDX3X, KDELR2, HSPA9, FUBP1, ARL5B, UHRF2, AKIRIN1, SPCS3, ARHGAP19,
ZFR, ARHGAP11A, CALU, AC019206.1, SRSF1, IMPDH2, SLC25A46, NPFFR2, IARS1, LEMD3, CCNA2, FRS2, API5, PANK3, PIKFYVE, HNRNPA1, PLS3, PAICS, RP11-359E7.3, MIB1, PPP1CC, CTC-432M15.3, EPRS1, RAP2A, YWHAQ,
RBM12, MFAP3, GARS1, RAB6A, RPRD1A, ASCC3, KIF14, TMEM47, RMP64, RELCH, KDM1A, NUP153, HAUS6, CDCA2, SCN9A, IGFN1, HNRNPR, TMEM167A, MASTL, FEZ2, KIF23, EIF1AX, GLRX3, NCBP1, CNOT1,
EXTL1, AASDHPPT, ZWILCH, AAGAB, RAD21, GJA1, EIF4G2, UBE2D1, TOP2B, POLR2B, EIF4H, SOSTDC1, RBM27, ASPM, NONO, PIBF1, RCN1, PTPDC1, FBL, MGME1, RACGAP1, PHF6, CSDE1, SERP1, DIMT1,
GLO1, PLK1, FST, PI16, IPO7, CSNK2A1, GNB4, XPO5, BCAT1, BUB1B, MAP3K4, ACTR2, PGAM1, CCT4, TTK, COPS2, NAP1L1, NUS1, CKAP5, NARS1, AZIN1, EXOC5, CSE1L, PHF3, NFYB,
EEF1A1, FAM9C, TOPBP1, ZKSCAN2, TOMM20, TMEM229A, RPL4, L3MBTL3, LTN1, HDAC2, CTNNB1, CCT8, ZDHHC20, RCC2, GTPBP4, WDR75, CCNT2, BTBD10, BZW1, NUDT21, IST1, EIF4B, IGFL3, SF3B1

Gene set: MAP3K7 human kinase ARCHS4 coexpression
